# hypertension (part 1 of 2)

Organism: Danio rerio
Source: Alliance of Genome Resources disease annotations
Further genes annotated only to more specific terms: 345
Evidence codes: IEA electronic annotation

An artery disease characterized by chronic elevated blood pressure in the arteries.

Associated genes (547):
- abat: implicated via orthology, IEA based on Abat (Rno)
- abcc8: implicated via orthology, IEA based on ABCC8 (Hsa)
- abcc8b (ATP binding cassette subfamily C member 8b): implicated via orthology, IEA based on ABCC8 (Hsa)
- abcc9: marker via orthology, IEA based on Abcc9 (Rno)
- ace: implicated via orthology, IEA based on ACE (Hsa)
- ace2: implicated via orthology, IEA based on ACE2 (Hsa)
- acsm3: implicated via orthology, IEA based on Acsm3 (Rno)
- actc2: marker via orthology, IEA based on Actc1 (Rno)
- ada: implicated via orthology, IEA based on Ada (Rno)
- adcy5: marker via orthology, IEA based on Adcy5 (Rno)
- add1: implicated via orthology, IEA based on ADD1 (Hsa), Add1 (Rno)
- add2: implicated via orthology, IEA based on ADD2 (Hsa)
- add3a: implicated via orthology, IEA based on Add3 (Rno)
- adipoqa: marker via orthology, IEA based on ADIPOQ (Hsa)
- adipoqb: marker via orthology, IEA based on ADIPOQ (Hsa)
- adma: marker via orthology, IEA based on ADM (Hsa)
- admb: marker via orthology, IEA based on ADM (Hsa), Adm (Rno)
- adora1b: implicated via orthology, IEA based on ADORA1 (Hsa)
- adora2aa: implicated via orthology, IEA based on ADORA2A (Hsa)
- adora2ab: implicated via orthology, IEA based on ADORA2A (Hsa)
- adra1aa: implicated via orthology, IEA based on ADRA1A (Hsa)
- adra1ab: implicated via orthology, IEA based on ADRA1A (Hsa) | marker via orthology, IEA based on Adra1a (Rno)
- adra2a: implicated via orthology, IEA based on ADRA2A (Hsa) | marker via orthology, IEA based on Adra2a (Rno)
- adra2b: implicated via orthology, IEA based on ADRA2B (Hsa), Adra2b (Rno)
- adrb1: marker via orthology, IEA based on Adrb1 (Rno) | implicated via orthology, IEA based on ADRB1 (Hsa)
- adrb2a: marker via orthology, IEA based on Adrb2 (Rno) | implicated via orthology, IEA based on ADRB2 (Hsa)
- adrb2b: implicated via orthology, IEA based on ADRB2 (Hsa) | marker via orthology, IEA based on Adrb2 (Rno)
- adrb3a (adrenoceptor beta 3a): implicated via orthology, IEA based on ADRB3 (Hsa)
- adrb3b: implicated via orthology, IEA based on ADRB3 (Hsa)
- agt: marker via orthology, IEA based on Agt (Rno) | implicated via orthology, IEA based on AGT (Hsa), Agt (Rno); IEA based on AGT (Hsa)
- agtr1a: implicated via orthology, IEA based on AGTR1 (Hsa)
- agtr1b: marker via orthology, IEA based on Agtr1a (Rno), Agtr1b (Rno) | implicated via orthology, IEA based on AGTR1 (Hsa), Agtr1a (Rno); IEA based on AGTR1 (Hsa)
- agtr2: marker via orthology, IEA based on Agtr2 (Rno)
- agxt2: implicated via orthology, IEA based on AGXT2 (Hsa)
- ahr1a: marker via orthology, IEA based on Ahr (Rno)
- ahr1b: marker via orthology, IEA based on Ahr (Rno)
- ahrra (aryl hydrocarbon receptor repressor a): marker via orthology, IEA based on Ahrr (Rno)
- ahrrb: marker via orthology, IEA based on Ahrr (Rno)
- akt1: implicated via orthology, IEA based on Akt1 (Rno)
- akt2: marker via orthology, IEA based on Akt2 (Rno)
- alad: implicated via orthology, IEA based on ALAD (Hsa)
- aldh2.1: implicated via orthology, IEA based on ALDH2 (Hsa)
- aldh2.2: implicated via orthology, IEA based on ALDH2 (Hsa)
- alox12: marker via orthology, IEA based on Alox12 (Rno)
- alox5b.1: implicated via orthology, IEA based on Alox5 (Rno)
- alox5b.2: implicated via orthology, IEA based on Alox5 (Rno)
- alox5b.3: implicated via orthology, IEA based on Alox5 (Rno)
- angpt1 (angiopoietin 1): marker via orthology, IEA based on ANGPT1 (Hsa)
- anxa1a (annexin A1a): marker via orthology, IEA based on Anxa1 (Rno)
- anxa1b: marker via orthology, IEA based on Anxa1 (Rno)
- anxa1c: marker via orthology, IEA based on Anxa1 (Rno)
- anxa1d: marker via orthology, IEA based on Anxa1 (Rno)
- apcs: marker via orthology, IEA based on CRP (Hsa), Crp (Rno) | implicated via orthology, IEA based on CRP (Hsa)
- apln (apelin): marker via orthology, IEA based on Apln (Rno)
- apoa1a: marker via orthology, IEA based on Apoa1 (Rno)
- apoa1b: marker via orthology, IEA based on Apoa1 (Rno)
- apoea: marker via orthology, IEA based on Apoe (Rno)
- apoeb: marker via orthology, IEA based on Apoe (Rno)
- appa: marker via orthology, IEA based on App (Rno)
- appb (amyloid beta precursor protein b): marker via orthology, IEA based on App (Rno)
- aqp1a.1: marker via orthology, IEA based on Aqp1 (Rno)
- aqp1a.2: marker via orthology, IEA based on Aqp1 (Rno)
- ar: implicated via orthology, IEA based on Ar (Rno)
- arg2: implicated via orthology, IEA based on Arg2 (Rno)
- arhgdia: marker via orthology, IEA based on Arhgdia (Rno)
- arid1b: marker via orthology, IEA based on Arid1b (Rno)
- arnt: marker via orthology, IEA based on Arnt (Rno)
- arrb2b: marker via orthology, IEA based on Arrb2 (Rno)
- atg7: marker via orthology, IEA based on Atg7 (Rno)
- atp1a1a.1: implicated via orthology, IEA based on Atp1a1 (Rno)
- atp1a1a.2: implicated via orthology, IEA based on Atp1a1 (Rno)
- atp1a1a.3: implicated via orthology, IEA based on Atp1a1 (Rno)
- atp1a1a.4: implicated via orthology, IEA based on Atp1a1 (Rno)
- atp1a1a.5: implicated via orthology, IEA based on Atp1a1 (Rno)
- atp1a1b: implicated via orthology, IEA based on Atp1a1 (Rno)
- atp1a2a: implicated via orthology, IEA based on ATP1A2 (Hsa) | marker via orthology, IEA based on Atp1a2 (Rno)
- atp2b1a: marker via orthology, IEA based on Atp2b1 (Rno)
- atp2b1b: marker via orthology, IEA based on Atp2b1 (Rno)
- atp5f1a (ATP synthase F1 subunit alpha): marker via orthology, IEA based on Atp5f1a (Rno)
- avp: marker via orthology, IEA based on Avp (Rno), Oxt (Rno) | implicated via orthology, IEA based on Oxt (Rno)
- avpr1aa: implicated via orthology, IEA based on AVPR1A (Hsa) | marker via orthology, IEA based on Avpr1a (Rno)
- avpr1ab: marker via orthology, IEA based on Avpr1a (Rno) | implicated via orthology, IEA based on AVPR1A (Hsa)
- avpr2aa: implicated via orthology, IEA based on Avpr2 (Rno)
- avpr2ab: implicated via orthology, IEA based on Avpr2 (Rno)
- b2m: marker via orthology, IEA based on B2M (Hsa)
- bada: marker via orthology, IEA based on Bad (Rno)
- badb: marker via orthology, IEA based on Bad (Rno)
- baxa: marker via orthology, IEA based on Bax (Rno)
- bcl2a (BCL2 apoptosis regulator a): marker via orthology, IEA based on Bcl2 (Rno)
- bdkrb1: implicated via orthology, IEA based on BDKRB1 (Hsa)
- bdkrb2: implicated via orthology, IEA based on BDKRB2 (Hsa) | marker via orthology, IEA based on Bdkrb2 (Rno)
- becn1: marker via orthology, IEA based on Becn1 (Rno)
- bmal2 (basic helix-loop-helix ARNT like 2): implicated via orthology, IEA based on BMAL2 (Hsa)
- bmp2a: marker via orthology, IEA based on Bmp2 (Rno)
- bmp2b: marker via orthology, IEA based on Bmp2 (Rno)
- c3a.1: marker via orthology, IEA based on C3 (Rno)
- c3a.2 (complement C3a, tandem duplicate 2): marker via orthology, IEA based on C3 (Rno)
- c3a.4: marker via orthology, IEA based on C3 (Rno)
- cacnb2a: implicated via orthology, IEA based on CACNB2 (Hsa)
- cacnb2b (calcium voltage-gated channel auxiliary subunit beta 2b): implicated via orthology, IEA based on CACNB2 (Hsa)
- capn9: marker via orthology, IEA based on Capn9 (Rno)
- casp3a: implicated via orthology, IEA based on Casp3 (Rno)
- casp3b: implicated via orthology, IEA based on Casp3 (Rno)
- casp8: marker via orthology, IEA based on Casp8 (Rno)
- cast: marker via orthology, IEA based on Cast (Rno)
- cat: marker via orthology, IEA based on Cat (Rno)
- cav1: marker via orthology, IEA based on Cav1 (Rno)
- ccl27b (C-C motif chemokine ligand 27b): marker via orthology, IEA based on Ccl28 (Rno)
- ccl35.1: marker via orthology, IEA based on CCL5 (Hsa)
- ccl35.2: marker via orthology, IEA based on Ccl2 (Rno); IEA based on CCL5 (Hsa), Ccl2 (Rno) | implicated via orthology, IEA based on Ccl2 (Rno)
- ccl38.1: marker via orthology, IEA based on Ccl2 (Rno)
- ccl38.6: marker via orthology, IEA based on Ccl2 (Rno)
- ccne1: marker via orthology, IEA based on Ccne1 (Rno)
- ccr11.1: marker via orthology, IEA based on Ccr5 (Rno) | implicated via orthology, IEA based on CCR5 (Hsa)
- ccr2: implicated via orthology, IEA based on CCR5 (Hsa)
- cd36: marker via orthology, IEA based on Cd36 (Rno)
- cd82a: marker via orthology, IEA based on Cd82 (Rno)
- cd82b: marker via orthology, IEA based on Cd82 (Rno)
- cdkn2: marker via orthology, IEA based on CDKN2A (Hsa)
- cdo1: marker via orthology, IEA based on Cdo1 (Rno)
- chga: implicated via orthology, IEA based on CHGA (Hsa)
- chst12b.1 (carbohydrate sulfotransferase 12b, tandem duplicate 1): marker via orthology, IEA based on Chst12 (Rno)
- chst12b.3: marker via orthology, IEA based on Chst12 (Rno)
- chst12b.4 (carbohydrate sulfotransferase 12b, tandem duplicate 4): marker via orthology, IEA based on Chst12 (Rno)
- chst12b.6: marker via orthology, IEA based on Chst12 (Rno)
- clcnk: implicated via orthology, IEA based on CLCNKB (Hsa)
- clocka: marker via orthology, IEA based on Clock (Rno)
- clockb: marker via orthology, IEA based on Clock (Rno)
- clu: implicated via orthology, IEA based on CLU (Hsa)
- cnr1: implicated via orthology, IEA based on Cnr1 (Rno)
- col6a3: implicated via orthology, IEA based on COL6A3 (Hsa)
- comta: implicated via orthology, IEA based on COMT (Hsa); IEA based on Comt (Rno)
- comtb: implicated via orthology, IEA based on COMT (Hsa); IEA based on Comt (Rno)
- corin: implicated via orthology, IEA based on CORIN (Hsa)
- cox5b2 (cytochrome c oxidase subunit 5B2): marker via orthology, IEA based on Cox5b (Rno)
- cox5ba: marker via orthology, IEA based on Cox5b (Rno)
- cox5bb: marker via orthology, IEA based on Cox5b (Rno)
- cps1: marker via orthology, IEA based on Cps1 (Rno)
- creb1a: implicated via orthology, IEA based on Creb1 (Rno)
- creb1b: implicated via orthology, IEA based on Creb1 (Rno)
- crp3: implicated via orthology, IEA based on CRP (Hsa) | marker via orthology, IEA based on CRP (Hsa), Crp (Rno)
- crp4: marker via orthology, IEA based on CRP (Hsa), Crp (Rno) | implicated via orthology, IEA based on CRP (Hsa)
- crp5: implicated via orthology, IEA based on CRP (Hsa)
- crp6: implicated via orthology, IEA based on CRP (Hsa) | marker via orthology, IEA based on CRP (Hsa), Crp (Rno)
- crp7: implicated via orthology, IEA based on CRP (Hsa) | marker via orthology, IEA based on CRP (Hsa), Crp (Rno)
- ctsc: marker via orthology, IEA based on Ctsc (Rno)
- cyba: implicated via orthology, IEA based on CYBA (Hsa), Cyba (Rno) | marker via orthology, IEA based on Cyba (Rno)
- cybb: marker via orthology, IEA based on Cybb (Rno)
- cyp11a1.1: marker via orthology, IEA based on Cyp11a1 (Rno)
- cyp11a1.2: marker via orthology, IEA based on Cyp11a1 (Rno)
- cyp11c1: implicated via orthology, IEA based on CYP11B2 (Hsa), Cyp11b1 (Rno), Cyp11b2 (Rno) | marker via orthology, IEA based on Cyp11b1 (Rno), Cyp11b2 (Rno)
- cyp19a1a: marker via orthology, IEA based on Cyp19a1 (Rno)
- cyp19a1b (cytochrome P450 family 19 subfamily A member 1b): marker via orthology, IEA based on Cyp19a1 (Rno)
- cyp1a (cytochrome P450, family 1, subfamily A): marker via orthology, IEA based on Cyp1a1 (Rno)
- cyp1b1: marker via orthology, IEA based on Cyp1b1 (Rno)
- cyp2ad2: implicated via orthology, IEA based on CYP2J2 (Hsa)
- cyp2ad3: implicated via orthology, IEA based on CYP2J2 (Hsa)
- cyp2ad6: implicated via orthology, IEA based on CYP2J2 (Hsa)
- cyp2ae1: implicated via orthology, IEA based on CYP2J2 (Hsa)
- cyp2j20: implicated via orthology, IEA based on CYP2J2 (Hsa)
- cyp2n13: implicated via orthology, IEA based on CYP2J2 (Hsa)
- cyp2p10: implicated via orthology, IEA based on CYP2J2 (Hsa)
- cyp2p6: implicated via orthology, IEA based on CYP2J2 (Hsa)
- cyp2p7: implicated via orthology, IEA based on CYP2J2 (Hsa)
- cyp2p8: implicated via orthology, IEA based on CYP2J2 (Hsa)
- cyp2p9: implicated via orthology, IEA based on CYP2J2 (Hsa)
- cyp2r1: implicated via orthology, IEA based on CYP2R1 (Hsa)
- cyp2v1: implicated via orthology, IEA based on CYP2J2 (Hsa)
- cyp2y3: marker via orthology, IEA based on Cyp2c11 (Rno) | implicated via orthology, IEA based on CYP2C9 (Hsa)
- cyp4f3: marker via orthology, IEA based on Cyp4f1 (Rno)
- dbh: implicated via orthology, IEA based on DBH (Hsa) | marker via orthology, IEA based on Dbh (Rno)
- ddah1: implicated via orthology, IEA based on DDAH1 (Hsa)
- dio2: implicated via orthology, IEA based on DIO2 (Hsa)
- drd1a: implicated via orthology, IEA based on DRD1 (Hsa)
- drd1b: implicated via orthology, IEA based on DRD1 (Hsa)
- drd2a: implicated via orthology, IEA based on DRD2 (Hsa)
- drd2b: implicated via orthology, IEA based on DRD2 (Hsa)
- dusp1: marker via orthology, IEA based on Dusp1 (Rno)
- dynll1: implicated via orthology, IEA based on Dynll1 (Rno)
- ece1: implicated via orthology, IEA based on ECE1 (Hsa), Ece1 (Rno) | marker via orthology, IEA based on Ece1 (Rno)
- edn1: implicated via orthology, IEA based on EDN1 (Hsa) | marker via orthology, IEA based on EDN1 (Hsa), Edn1 (Rno)
- edn2: implicated via orthology, IEA based on EDN2 (Hsa)
- ednraa: implicated via orthology, IEA based on EDNRA (Hsa), Ednra (Rno) | marker via orthology, IEA based on Ednra (Rno)
- ednrab: marker via orthology, IEA based on Ednra (Rno) | implicated via orthology, IEA based on EDNRA (Hsa), Ednra (Rno)
- ednrba: implicated via orthology, IEA based on Ednrb (Rno)
- ednrbb: implicated via orthology, IEA based on Ednrb (Rno)
- egfra: marker via orthology, IEA based on Egfr (Rno)
- eif4g2a: marker via orthology, IEA based on Eif4g2 (Rno)
- eif4g2b: marker via orthology, IEA based on Eif4g2 (Rno)
- eng: marker via orthology, IEA based on Eng (Rno)
- eno1a: marker via orthology, IEA based on Eno1 (Rno)
- eno1b: marker via orthology, IEA based on Eno1 (Rno)
- eno2: marker via orthology, IEA based on ENO2 (Hsa)
- entpd2a.1: marker via orthology, IEA based on Entpd2 (Rno)
- entpd2a.2 (ectonucleoside triphosphate diphosphohydrolase 2a, tandem duplicate 2): marker via orthology, IEA based on Entpd2 (Rno)
- entpd2b: marker via orthology, IEA based on Entpd2 (Rno)
- ep300a (EP300 lysine acetyltransferase a): marker via orthology, IEA based on Ep300 (Rno)
- ep300b: marker via orthology, IEA based on Ep300 (Rno)
- ephx2: implicated via orthology, IEA based on EPHX2 (Hsa); IEA based on Ephx2 (Rno)
- epor: marker via orthology, IEA based on EPOR (Hsa)
- esr2a: implicated via orthology, IEA based on ESR2 (Hsa), Esr2 (Rno)
- esr2b: implicated via orthology, IEA based on ESR2 (Hsa), Esr2 (Rno)
- f11r.1: marker via orthology, IEA based on F11r (Rno) | implicated via orthology, IEA based on F11R (Hsa)
- f11r.2: marker via orthology, IEA based on F11r (Rno) | implicated via orthology, IEA based on F11R (Hsa)
- f2r: implicated via orthology, IEA based on F2r (Rno)
- f2r2.1: implicated via orthology, IEA based on F2r (Rno)
- f3a: marker via orthology, IEA based on F3 (Rno)
- f7: marker via orthology, IEA based on F7 (Hsa), F7 (Rno) | implicated via orthology, IEA based on F7 (Hsa)
- f7i: marker via orthology, IEA based on F7 (Hsa), F7 (Rno) | implicated via orthology, IEA based on F7 (Hsa)
- fabp1a: marker via orthology, IEA based on FABP1 (Hsa)
- fabp1b.1: marker via orthology, IEA based on FABP1 (Hsa)
- fabp1b.2: marker via orthology, IEA based on FABP1 (Hsa)
- fabp3: implicated via orthology, IEA based on FABP3 (Hsa)
- fads2: marker via orthology, IEA based on Fads1 (Rno)
- fah: marker via orthology, IEA based on Fah (Rno)
- fbn1: marker via orthology, IEA based on Fbn1 (Rno)
- fgf2: marker via orthology, IEA based on Fgf2 (Rno)
- fmo5: implicated via orthology, IEA based on FMO3 (Hsa)
- fosaa: marker via orthology, IEA based on Fos (Rno)
- fosab: marker via orthology, IEA based on Fos (Rno)
- foxp3a: marker via orthology, IEA based on Foxp3 (Rno)
- foxp3b: marker via orthology, IEA based on Foxp3 (Rno)
- fto: implicated via orthology, IEA based on FTO (Hsa)
- gabbr1a: marker via orthology, IEA based on Gabbr1 (Rno)
- gabbr1b: marker via orthology, IEA based on Gabbr1 (Rno)
- gal: marker via orthology, IEA based on Gal (Rno)
- gata5: implicated via orthology, IEA based on GATA5 (Hsa)
- gbgt1l1: implicated via orthology, IEA based on ABO (Hsa)
- gbgt1l9: implicated via orthology, IEA based on ABO (Hsa)
- gch1 (GTP cyclohydrolase 1): implicated via orthology, IEA based on GCH1 (Hsa)
- gch2: implicated via orthology, IEA based on GCH1 (Hsa)
- gck: implicated via orthology, IEA based on GCK (Hsa)
- gja1b: marker via orthology, IEA based on Gja1 (Rno)
- gja5a: implicated via orthology, IEA based on Gja5 (Rno)
- gja5b: implicated via orthology, IEA based on Gja5 (Rno)
- glcci1a: implicated via orthology, IEA based on GLCCI1 (Hsa)
- glcea: implicated via orthology, IEA based on GLCE (Hsa)
- glceb: implicated via orthology, IEA based on GLCE (Hsa)
- gnai2a: marker via orthology, IEA based on Gnai2 (Rno)
- gnai2b: marker via orthology, IEA based on Gnai2 (Rno)
- gnai3: marker via orthology, IEA based on Gnai3 (Rno)
- gnas: implicated via orthology, IEA based on GNAS (Hsa)
- gnb3a (G protein subunit beta 3a): implicated via orthology, IEA based on GNB3 (Hsa)
- gnb3b: implicated via orthology, IEA based on GNB3 (Hsa)
- gon4la (gon-4 like a): implicated via orthology, IEA based on YY1AP1 (Hsa)
- gpx1a: marker via orthology, IEA based on GPX1 (Hsa), Gpx1 (Rno) | implicated via orthology, IEA based on Gpx1 (Rno)
- gpx1b: implicated via orthology, IEA based on Gpx1 (Rno) | marker via orthology, IEA based on GPX1 (Hsa), Gpx1 (Rno)
- gpx3: implicated via orthology, IEA based on GPX3 (Hsa) | marker via orthology, IEA based on GPX3 (Hsa), Gpx3 (Rno)
- grk5l: marker via orthology, IEA based on Grk5 (Rno)
- gsk3ba: marker via orthology, IEA based on Gsk3b (Rno)
- gsr: marker via orthology, IEA based on GSR (Hsa), Gsr (Rno)
- gstm.1: marker via orthology, IEA based on Gstm1 (Rno), Gstm2 (Rno), Gstm3 (Rno) | implicated via orthology, IEA based on GSTM1 (Hsa)
- gstm.2: implicated via orthology, IEA based on GSTM1 (Hsa) | marker via orthology, IEA based on Gstm1 (Rno), Gstm2 (Rno), Gstm3 (Rno)
- gstt1a: implicated via orthology, IEA based on GSTT1 (Hsa)
- gstt1b (glutathione S-transferase theta 1b): implicated via orthology, IEA based on GSTT1 (Hsa)
- h2ax: implicated via orthology, IEA based on H2ax (Rno)
- hdac6: marker via orthology, IEA based on Hdac6 (Rno)
- hdac8: marker via orthology, IEA based on Hdac8 (Rno)
- hgfa: implicated via orthology, IEA based on HGF (Hsa)
- hgfb: implicated via orthology, IEA based on HGF (Hsa)
- hif1aa: marker via orthology, IEA based on HIF1A (Hsa), Hif1a (Rno)
- hif1ab: marker via orthology, IEA based on HIF1A (Hsa), Hif1a (Rno)
- hk2 (hexokinase 2): marker via orthology, IEA based on Hk2 (Rno)
- hmox1a: implicated via orthology, IEA based on HMOX1 (Hsa); IEA based on HMOX1 (Hsa), Hmox1 (Rno) | marker via orthology, IEA based on Hmox1 (Rno)
- hmox1b: implicated via orthology, IEA based on HMOX1 (Hsa)
- hp: implicated via orthology, IEA based on HP (Hsa) | marker via orthology, IEA based on Hp (Rno)
- hrh3: implicated via orthology, IEA based on Hrh3 (Rno)
- hsd11b1la: implicated via orthology, IEA based on HSD11B1 (Hsa)
- hsd11b2: marker via orthology, IEA based on Hsd11b2 (Rno) | implicated via orthology, IEA based on HSD11B2 (Hsa), Hsd11b2 (Rno)
- hsd17b4 (hydroxysteroid 17-beta dehydrogenase 4): marker via orthology, IEA based on Hsd17b4 (Rno)
- hsd3b1: implicated via orthology, IEA based on HSD3B1 (Hsa)

Identifier: DOID:10763
Synonyms: high blood pressure; high blood pressures; HTN; hyperpiesia; vascular hypertensive disorder
Parent terms: is a artery disease
Child terms with annotated genes: hypertension and brachydactyly syndrome (1); malignant hypertension (7); essential hypertension (43); secondary hypertension (88); hypertensive retinopathy (6); pulmonary hypertension (339); Pregnancy-Induced Hypertension (181)
